M15.75
Homo sapiens, BloodGen3 blood transcription modules

Module aggregate: A4
Method: co-expression across 16 blood transcriptome conditions

Genes (20):
CPSF2, C17orf58, TMEM192, ZKSCAN4, VTA1, RNF185, HS.12489, HS.13291, PXYLP1, GCNT1, PHF5A, TRIM24, RAB18, INPP5A, ERAP2, MTHFD2L, CYB5D2, ZNF443, DHX32, DNAJC14
